# Varicose Veins

Organism: Homo sapiens
Source: Enrichr library PhenGenI Association 2021
Set type: genes mapped to variants associated with a trait
Resource: https://www.ncbi.nlm.nih.gov/gap/phegeni

Genes (73):
- MRPL57P6 (mitochondrial ribosomal protein L57 pseudogene 6)
- EPHA4 (EPH receptor A4)
- ZBED3-AS1 (ZBED3 antisense RNA 1)
- NLRP1 (NLR family pyrin domain containing 1)
- PCBP2P3 (PCBP2 pseudogene 3)
- LINC01235 (long independently transcribed non-coding RNA 1235)
- SPANXN4 (SPANX family member N4)
- CYP27C1 (cytochrome P450 family 27 subfamily C member 1)
- LTA4H (leukotriene A4 hydrolase)
- RAD23BP3 (RAD23B pseudogene 3)
- MIR4268 (microRNA 4268)
- NPAS3 (neuronal PAS domain protein 3)
- MIR548AV (microRNA 548av)
- OSBPL3 (oxysterol binding protein like 3)
- MAGEC2 (MAGE family member C2)
- LINC01152 (long independently transcribed non-coding RNA 1152)
- RPL31P13 (ribosomal protein L31 pseudogene 13)
- LINC00583 (long independently transcribed non-coding RNA 583)
- TMEM248P1 (transmembrane protein 248 pseudogene 1)
- SCAPER (S-phase cyclin A associated protein in the ER)
- AGBL3 (AGBL carboxypeptidase 3)
- COL11A1 (collagen type XI alpha 1 chain)
- TMEM167A (transmembrane protein 167A)
- MIR3688-2 (microRNA 3688-2)
- RPS17P2 (ribosomal protein S17 pseudogene 2)
- ARHGAP24 (Rho GTPase activating protein 24)
- EML4 (EMAP like 4)
- CTPS2 (CTP synthase 2)
- ST13P12 (ST13, Hsp70 interacting protein pseudogene 12)
- PRKG2 (protein kinase cGMP-dependent 2)
- FBXO15 (F-box protein 15)
- TSN (translin)
- IRS1 (insulin receptor substrate 1)
- LOC102723340 (uncharacterized LOC102723340)
- MIR5580 (microRNA 5580)
- DNAJA1P5 (DnaJ heat shock protein family (Hsp40) member A1 pseudogene 5)
- GADL1 (GAD like acidic amino acid decarboxylase 1)
- MPDZ (multiple PDZ domain crumbs cell polarity complex component)
- RPL17P25 (ribosomal protein L17 pseudogene 25)
- SEMA3C (semaphorin 3C)
- RPL35AP15 (ribosomal protein L35a pseudogene 15)
- CAVIN4 (caveolae associated protein 4)
- GAPDHP26 (glyceraldehyde 3 phosphate dehydrogenase pseudogene 26)
- RBM48P1 (RNA binding motif protein 48 pseudogene 1)
- EBF1 (EBF transcription factor 1)
- RNU7-2P (RNA, U7 small nuclear 2 pseudogene)
- RPL6P5 (ribosomal protein L6 pseudogene 5)
- SPTSSA (serine palmitoyltransferase small subunit A)
- BFSP2 (beaded filament structural protein 2)
- PBX1 (PBX homeobox 1)
- RPL6P30 (ribosomal protein L6 pseudogene 30)
- RASGEF1B (RasGEF domain family member 1B)
- ERC2 (ELKS/RAB6-interacting/CAST family member 2)
- MIR3681 (microRNA 3681)
- CYCSP42 (CYCS pseudogene 42)
- TRIB2 (tribbles pseudokinase 2)
- LDHBP3 (lactate dehydrogenase B pseudogene 3)
- WSCD1 (WSC domain sialate O sulfotransferase 1)
- GPR176 (G protein-coupled receptor 176)
- CAMK4 (calcium/calmodulin dependent protein kinase IV)
- TENT5A (terminal nucleotidyltransferase 5A)
- MIR101-1 (microRNA 101-1)
- MRPS21P1 (mitochondrial ribosomal protein S21 pseudogene 1)
- CCNG1 (cyclin G1)
- MAGEB17 (MAGE family member B17)
- RPS14P7 (ribosomal protein S14 pseudogene 7)
- PKDCC (protein kinase domain containing, cytoplasmic)
- RPS3AP46 (RPS3A pseudogene 46)
- PROX1-AS1 (PROX1 antisense RNA 1)
- EGLN3 (egl-9 family hypoxia inducible factor 3)
- CNTNAP5 (contactin associated protein family member 5)
- NKAIN2 (sodium/potassium transporting ATPase interacting 2)
- CASC17 (cancer susceptibility 17)
